GO term: maintenance of blood-brain barrier
Species: Canis lupus familiaris
Database: Gene Ontology annotations
Description: Maintaining the structure and function of the blood-brain barrier, thus ensuring specific regulated transport of substances (e.g. macromolecules, small molecules, ions) into the brain, and out of the brain into the blood circulation.
Identifier: GO:0035633
Synonyms: maintenance of BBB; maintenance of blood/brain barrier
Parent terms: is a tissue homeostasis
Child terms with annotated genes: regulation of blood-brain barrier permeability (6)
Aspect: biological process
Evidence codes: IEA electronic annotation

Genes annotated directly (1):
- CLDN5 (claudin 5): involved in, IEA

Further genes annotated to more specific terms (6):
SH3GL2 ANGPT1 OCLN TJP1 TJP2 TJP3
